# TBX5 (T-box transcription factor 5) (part 2 of 2)

Organism: Homo sapiens
Source: TFLink, small- and large-scale evidence

Targets, continued:
MTX3, MUL1, MVB12A, MVK, MVP, MXI1, MXRA7, MYADM, MYB, MYBBP1A, MYBL1, MYBPC1, MYBPC3, MYBPHL, MYC, MYCN, MYG1, MYH6, MYH7, MYH9, MYL11, MYL12A, MYL2, MYL3, MYL4,
MYLK, MYLK3, MYNN, MYO18A, MYO18B, MYO19, MYO1C, MYO1D, MYO1E, MYO9A, MYO9B, MYOM1, MYOM2, MYOZ2, MYOZ3, MYPN, MYZAP, MZF1, MZT2A, N4BP1, N4BP2L2, NAA20, NAA38, NAA50, NAA60,
NAALADL2, NAB1, NAB2, NABP2, NACA, NAGK, NAIF1, NAMPT, NANOS3, NANP, NAP1L1, NAP1L3, NAPA, NAPEPLD, NAPG, NAPSA, NAT10, NAT9, NAV1, NAXD, NBEAL1, NBEAL2, NBR1, NCALD, NCAM1,
NCAPD3, NCBP3, NCDN, NCKAP1, NCLN, NCOA4, NCOA6, NCOA7, NCOR2, NCS1, NCSTN, NDC1, NDE1, NDEL1, NDRG2, NDRG3, NDRG4, NDST1, NDUFA11, NDUFA2, NDUFA3, NDUFA9, NDUFAB1, NDUFAF3, NDUFAF4,
NDUFAF7, NDUFAF8, NDUFB11, NDUFB2, NDUFB3, NDUFB5, NDUFC2, NDUFC2-KCTD14, NDUFS2, NDUFS4, NDUFS5, NDUFS7, NDUFV1, NDUFV3, NEBL, NECTIN2, NEDD1, NEDD8, NEDD8-MDP1, NEK10, NEK3, NEK6, NELFA, NELFE, NELL2,
NEMP1, NET1, NEU1, NEURL2, NEURL4, NEXN, NFAT5, NFATC4, NFE2L1, NFE2L2, NFIA, NFIB, NFIC, NFIL3, NFKB1, NFKB2, NFKBIA, NFKBIB, NFX1, NFXL1, NFYC, NGDN, NGLY1, NGRN, NHSL1,
NINL, NIPAL1, NIPSNAP3A, NIT2, NKIRAS2, NKX2-3, NKX2-5, NKX6-1, NLGN2, NMD3, NME6, NMNAT1, NMRAL1, NMT1, NOC3L, NOD1, NOL11, NOL12, NOL8, NOM1, NOP14, NOP16, NOP2, NOP53, NOPCHAP1,
NOSTRIN, NOVA1, NPAS3, NPC1, NPHS1, NPL, NPLOC4, NPPA, NPPB, NPRL2, NPRL3, NQO2, NR1H2, NR1H3, NR2C1, NR2C2, NR2C2AP, NR3C1, NR4A1, NRBP2, NRDC, NRF1, NRIP1, NRP1, NRP2,
NRXN1, NSA2, NSD3, NSFL1C, NSL1, NSMCE2, NSMCE3, NSMCE4A, NSRP1, NSUN3, NSUN4, NSUN6, NT5C3B, NT5DC2, NTAN1, NTHL1, NUAK1, NUBP2, NUBPL, NUDCD1, NUDCD3, NUDT1, NUDT16, NUDT19, NUDT5,
NUF2, NUFIP1, NUMA1, NUP107, NUP155, NUP188, NUP214, NUP35, NUP43, NUP50, NUP54, NUP62, NUP88, NUP93, NUP98, NUTF2, NVL, NXF1, NXN, NXPE3, OAT, OAZ1, OAZ3, OBSCN, OCIAD1,
ODAD3, ODF2, ODF2L, ODR4, OGFRL1, OGG1, OLFM3, OLFML3, OPA1, ORC2, ORC4, ORMDL1, ORMDL3, OSBP2, OSBPL1A, OSBPL9, OSCAR, OSCP1, OSGEPL1, OSMR, OST4, OSTN, OTUD6B, OXSM, P3H1,
P3H2, PABIR3, PABPC1, PABPC4, PACRG, PACRGL, PAF1, PAFAH2, PAICS, PAIP1, PAK1IP1, PAK6, PALLD, PALM2AKAP2, PAM, PAN2, PANK2, PANK3, PANK4, PAPSS1, PAQR8, PARN, PARP1, PARP2, PARP8,
PARVA, PASK, PAWR, PAX6, PAXBP1, PBRM1, PBX1, PBX2, PBX3, PC, PCBP1, PCCB, PCDH17, PCDH7, PCDH9, PCDHAC2, PCDHGA3, PCDHGC3, PCGF2, PCID2, PCIF1, PCLAF, PCMTD2, PCNA, PCNP,
PCNX2, PCYT1A, PDAP1, PDCD10, PDCD11, PDCD4, PDCD6, PDCD7, PDE1C, PDE4B, PDE4C, PDE4D, PDE6B, PDE6D, PDE7A, PDE8A, PDE9A, PDGFA, PDGFC, PDK1, PDLIM1, PDLIM2, PDLIM7, PDP1, PDPN,
PDXDC1, PDZD2, PDZRN3, PEAK1, PEF1, PEMT, PEPD, PER1, PER3, PES1, PET100, PEX1, PEX3, PFDN1, PFDN4, PFDN6, PFKM, PFKP, PFN1, PGAP1, PGAP2, PGBD4, PGLS, PGM2L1, PGS1,
PHACTR3, PHB1, PHC1, PHF11, PHF12, PHF13, PHF21A, PHF23, PHF5A, PHF7, PHIP, PHLDA1, PHLDA3, PHLDB1, PHLDB2, PHLPP2, PHOSPHO2, PHRF1, PHTF1, PHYH, PIAS3, PICALM, PIERCE2, PIEZO1, PIGC,
PIGG, PIGK, PIGM, PIGN, PIGU, PIGW, PIK3AP1, PIK3CA, PIK3IP1, PIK3R1, PIM2, PIN1, PINX1, PIP4K2B, PIP4P1, PIPOX, PITHD1, PITPNC1, PJA2, PKD1L2, PKIB, PKMYT1, PKN3, PKNOX2, PKP2,
PLA1A, PLA2G4B, PLAA, PLAAT1, PLAC1, PLBD1, PLCB1, PLCB2, PLCB4, PLCD3, PLCG2, PLCH1, PLCL1, PLEC, PLEKHA1, PLEKHA2, PLEKHA7, PLEKHA8, PLEKHB1, PLEKHG2, PLEKHG5, PLEKHG7, PLEKHJ1, PLEKHM2, PLEKHM3,
PLEKHO1, PLEKHS1, PLK1, PLK2, PLK3, PLK4, PLPP3, PLPP5, PLSCR1, PLXNA2, PLXNB2, PLXNC1, PMEL, PMEPA1, PMF1, PMM2, PMVK, PNISR, PNKD, PNMA8A, PNPLA8, PNRC1, POC1B, POC1B-GALNT4, POC5,
POFUT1, POFUT3, POFUT4, POLA2, POLB, POLDIP3, POLE, POLE3, POLG, POLG2, POLR1A, POLR1B, POLR1D, POLR1E, POLR2A, POLR2H, POLR2L, POLR2M, POLR3B, POLR3C, POLR3E, POLRMT, POM121C, POMT1, POMT2,
POP4, POPDC2, POPDC3, POR, POU2F1, POU4F1, POU6F2, PPARGC1A, PPCDC, PPFIA1, PPFIBP1, PPIA, PPIG, PPIL2, PPIP5K2, PPM1A, PPM1B, PPM1L, PPP1CA, PPP1R10, PPP1R11, PPP1R12A, PPP1R12B, PPP1R12C, PPP1R13B,
PPP1R15A, PPP1R15B, PPP1R21, PPP1R35, PPP1R37, PPP1R7, PPP2CA, PPP2R1A, PPP2R2B, PPP2R3A, PPP2R3C, PPP2R5A, PPP3CA, PPP3R1, PPP4R2, PPP4R3A, PPP4R3B, PPP4R4, PPP5D1P, PPP6R1, PPP6R3, PPRC1, PRC1, PRCC, PRCP,
PRDM10, PRDM11, PRDX1, PREPL, PREX1, PRH1, PRICKLE4, PRIM1, PRKAB1, PRKACA, PRKAG2, PRKAR1A, PRKAR2B, PRKCB, PRKCE, PRKCH, PRKCI, PRKCSH, PRKCZ, PRKD2, PRKD3, PRKN, PRKRIP1, PRMT5, PRMT7,
PROKR1, PRORP, PROX1, PRP4K, PRPF18, PRPF3, PRPF31, PRPF40A, PRPF40B, PRR11, PRR3, PRR35, PRR4, PRRC2C, PRRT2, PRRT4, PRRX1, PRSS27, PRXL2B, PSCA, PSKH2, PSMA1, PSMA7, PSMB4, PSMB5,
PSMB7, PSMB9, PSMC2, PSMC5, PSMC6, PSMD1, PSMD11, PSMD12, PSMD13, PSMD3, PSMD4, PSMD7, PSMD8, PSMD9, PSMF1, PSMG2, PSPH, PTBP1, PTBP3, PTCH1, PTDSS2, PTGES3L, PTH1R, PTK2, PTMA,
PTMS, PTP4A1, PTP4A2, PTP4A3, PTPA, PTPN11, PTPN12, PTPN13, PTPN14, PTPN21, PTPN22, PTPRD, PTPRG, PTPRH, PTRHD1, PTTG1IP, PUM1, PUM3, PURB, PUS10, PUSL1, PWP1, PWWP2A, PWWP3A, PXK,
PXMP2, PYCR1, PYGB, QKI, QRICH1, R3HDM1, RAB11A, RAB11B, RAB11FIP1, RAB14, RAB17, RAB18, RAB1A, RAB30, RAB31, RAB32, RAB33B, RAB35, RAB39A, RAB3A, RAB5A, RAB5B, RAB5IF, RAB6A, RABAC1,
RABGAP1L, RABGGTA, RABIF, RAC1, RACGAP1, RAD18, RAD23A, RAD51AP1, RAD51AP2, RAD54L, RAD9B, RAET1E, RAET1G, RAF1, RAG1, RAI1, RAI14, RALGAPA1, RALGAPA2, RALYL, RAMAC, RANBP10, RANBP2, RANGAP1, RAP1A,
RAP2A, RAPGEF2, RAPGEF3, RAPGEF4, RAPGEF6, RAPH1, RARA, RARG, RARS1, RASAL2, RASGRP3, RASSF4, RBAK, RBAK-RBAKDN, RBBP4, RBBP5, RBBP6, RBBP8, RBFOX3, RBIS, RBL1, RBM10, RBM15, RBM17, RBM20,
RBM24, RBM3, RBM39, RBM48, RBM6, RBMS3, RBMX, RBMX2, RBMXL1, RBPJ, RBPMS2, RBSN, RBX1, RC3H2, RCAN1, RCAN2, RCE1, RCHY1, RCN1, RCOR3, RDH10, RDH11, RDH13, REC8, REEP4,
RENBP, REPIN1, RERE, RESF1, REST, RETREG2, REV1, REV3L, RFC2, RFC5, RFT1, RFX1, RFX3, RGL2, RGS12, RGS20, RGS3, RGS5, RGS8, RHBDD3, RHEB, RHOBTB2, RHOC, RHOF, RHOQ,
RIC8A, RIC8B, RICTOR, RILPL1, RIN2, RING1, RIPK1, RIPK4, RITA1, RLF, RLIM, RMDN1, RMND1, RNASEH2C, RNASEK, RNASEK-C17orf49, RND3, RNF115, RNF121, RNF138, RNF14, RNF141, RNF144B, RNF145, RNF146,
RNF150, RNF157, RNF166, RNF187, RNF19A, RNF212, RNF216, RNF217, RNF40, RNF43, RNF6, RNF8, RNFT2, RNH1, RNMT, RO60, ROBO1, ROPN1L, ROR2, RPA2, RPAIN, RPF1, RPGRIP1L, RPH3A, RPH3AL,
RPIA, RPL12, RPL13, RPL13A, RPL14, RPL17, RPL17-C18orf32, RPL23, RPL23A, RPL26, RPL26L1, RPL27, RPL27A, RPL29, RPL31, RPL32, RPL34, RPL35A, RPL36, RPL37A, RPL4, RPL5, RPL6, RPL7, RPL7L1,
RPL8, RPN1, RPP30, RPP40, RPRD1B, RPS11, RPS14, RPS15, RPS19, RPS20, RPS23, RPS26, RPS27L, RPS3, RPS3A, RPS6KB2, RPS6KC1, RPS7, RRAD, RRAS, RRAS2, RRBP1, RREB1, RRM1, RRP15,
RRP7A, RRS1, RSBN1, RSBN1L, RSPO4, RSRC1, RTCB, RTEL1, RTEL1-TNFRSF6B, RTF2, RTKN, RTN2, RTN4, RTN4R, RTTN, RUFY4, RUNDC1, RUNDC3B, RUNX1T1, RUSF1, RWDD1, RXRA, RXRB, S100PBP, S1PR1,
SACM1L, SAE1, SALL1, SALL3, SAMD13, SAMD4A, SAP30, SAR1A, SAR1B, SARAF, SARS2, SART1, SART3, SASS6, SATB1, SATB2, SAXO2, SBF2, SBNO2, SBSPON, SCAF1, SCAF11, SCAF8, SCAI, SCAMP1,
SCAMP3, SCFD1, SCFD2, SCGN, SCHIP1, SCLY, SCMH1, SCN4B, SCN5A, SCN7A, SCNM1, SCRN3, SCYL3, SDAD1, SDHC, SDK1, SDK2, SEC11A, SEC11C, SEC14L1, SEC22B, SEC23IP, SEC24B, SEC24C, SEC24D,
SEC31A, SEC63, SECISBP2, SECISBP2L, SEL1L2, SELENOI, SELENOK, SELENOO, SELENOS, SELENOW, SEMA3A, SEMA3B, SEMA3C, SEMA5A, SEMA5B, SEMA6A, SENP1, SENP2, SENP6, SENP7, SENP8, SEPSECS, SEPTIN2, SEPTIN9, SERAC1,
SERF2, SERPINB1, SERPINH1, SERPINI1, SERTAD2, SERTAD4, SERTM2, SESN1, SESN2, SESTD1, SET, SETBP1, SETD1A, SETD5, SETDB2, SETMAR, SF1, SF3A2, SF3A3, SF3B3, SFMBT1, SFRP1, SFRP5, SFXN2, SFXN5,
SGF29, SGK3, SGMS1, SGMS2, SGPL1, SGTB, SH2B1, SH2D5, SH3BGR, SH3BP2, SH3BP4, SH3BP5L, SH3RF2, SHC1, SHD, SHISA5, SHLD1, SHLD3, SHOC2, SHPK, SHROOM2, SHROOM3, SIAE, SIDT2, SIGLEC15,
SIK3, SIKE1, SIL1, SIN3B, SINHCAF, SIPA1L2, SIRAL2, SIRT2, SIRT3, SIRT6, SKA2, SKIC2, SKIDA1, SKIL, SKP2, SLAIN2, SLC12A2, SLC12A4, SLC12A8, SLC14A1, SLC16A7, SLC18B1, SLC19A1, SLC19A2, SLC1A1,
SLC1A4, SLC1A7, SLC20A2, SLC22A13, SLC22A15, SLC22A23, SLC22A4, SLC22A5, SLC23A2, SLC24A1, SLC25A12, SLC25A16, SLC25A18, SLC25A19, SLC25A25, SLC25A26, SLC25A28, SLC25A36, SLC25A37, SLC25A40, SLC25A44, SLC25A45, SLC26A6, SLC27A1, SLC27A5,
SLC27A6, SLC28A3, SLC29A1, SLC2A2, SLC2A8, SLC30A5, SLC30A9, SLC33A1, SLC34A2, SLC35A5, SLC35B1, SLC35B4, SLC35C1, SLC35D1, SLC35F2, SLC35H1, SLC36A3, SLC36A4, SLC38A1, SLC38A11, SLC38A12, SLC38A2, SLC38A7, SLC39A3, SLC39A6,
SLC39A7, SLC39A9, SLC3A2, SLC40A1, SLC44A1, SLC49A4, SLC4A1AP, SLC4A2, SLC4A3, SLC4A5, SLC50A1, SLC52A2, SLC5A1, SLC5A10, SLC60A2, SLC66A2, SLC7A11, SLC7A6OS, SLC8A1, SLC9A6, SLIRP, SLIT1, SLIT2, SLITRK3, SLITRK5,
SLMAP, SLX4IP, SLX9, SMAD1, SMAD3, SMAD6, SMAD7, SMAP2, SMARCA2, SMARCAL1, SMARCB1, SMC3, SMCHD1, SMCR8, SMDT1, SMG1, SMG6, SMG7, SMIM14, SMIM19, SMIM26, SMIM8, SMNDC1, SMPD3, SMPX,
SMTNL2, SMURF1, SMYD1, SMYD2, SMYD3, SNAP23, SNAP91, SNAPIN, SND1, SNIP1, SNORC, SNRNP35, SNRNP40, SNRNP70, SNRPB2, SNRPC, SNRPD3, SNRPE, SNRPF, SNUPN, SNX1, SNX16, SNX17, SNX29, SNX3,
SNX33, SNX5, SNX8, SOCS2, SOD2, SON, SORBS1, SORBS2, SORBS3, SORT1, SOS1, SOX12, SOX5, SOX6, SOX7, SP1, SP2, SPA17, SPAG1, SPAG4, SPAG5, SPAG9, SPART, SPAST, SPATA17,
SPATA2L, SPATA6, SPATS2L, SPCS2, SPECC1, SPEG, SPEN, SPESP1, SPG11, SPG7, SPICE1, SPIN1, SPIRE2, SPMIP4, SPOUT1, SPPL2A, SPPL3, SPRED1, SPRED2, SPRING, SPRTN, SPRY2, SPRYD4, SPSB3, SPTBN1,
SPTBN4, SPTLC1, SPTLC2, SPTLC3, SQSTM1, SRCAP, SREK1, SRFBP1, SRGAP2, SRL, SRP14, SRP54, SRP72, SRP9, SRPRB, SRR, SRRD, SRRM1, SRRM4, SRRM5, SRRT, SRSF11, SRSF2, SRSF3, SRSF5,
SRSF9, SS18L2, SSBP1, SSBP2, SSBP3, SSR1, SSR2, SSR3, SSTR4, SSU72, SSUH2, ST3GAL2, ST3GAL4, ST3GAL6, ST6GALNAC2, ST7, ST8SIA2, STAG1, STAG2, STAM, STAM2, STAMBP, STAP2, STARD13, STARD4,
STARD6, STARD7, STAT1, STAT3, STAU1, STC2, STEAP1B, STIM1, STIP1, STK11, STK11IP, STK24, STK25, STK38L, STK40, STKLD1, STMN1, STMN3, STMP1, STOML1, STON1, STOX2, STRA6, STRADB, STRN3,
STRN4, STX10, STX16, STX16-NPEPL1, STX17, STX18, STX4, STXBP5L, STXBP6, STYXL2, SUCLG1, SUFU, SUGCT, SUGP1, SUGP2, SULF1, SULT1A2, SULT4A1, SUMO2, SUN1, SUPT5H, SUPT7L, SUPV3L1, SURF4, SUV39H1,
SV2C, SVBP, SVIL, SWI5, SWSAP1, SWT1, SYCE3, SYDE2, SYMPK, SYN1, SYN2, SYNCRIP, SYNGR4, SYNJ1, SYNJ2BP-COX16, SYNPO, SYNPO2, SYNPO2L, SYNRG, SYPL2, SYT1, SYT14, SYTL1, SYTL2, SYVN1,
SZT2, TAB1, TACC1, TACC2, TADA1, TADA2B, TAF10, TAF15, TAF4B, TAF6, TAF7, TAF8, TAFA1, TAFA2, TAGLN, TAGLN2, TAMM41, TANC1, TANK, TAPT1, TARBP1, TARS1, TARS2, TASOR, TASOR2,
TATDN3, TAX1BP3, TBC1D1, TBC1D10A, TBC1D10B, TBC1D13, TBC1D15, TBC1D17, TBC1D19, TBC1D20, TBC1D25, TBC1D31, TBC1D5, TBC1D9, TBC1D9B, TBCD, TBCE, TBCEL, TBCK, TBL3, TBPL1, TBX2, TBX3, TBXAS1, TCEA2,
TCEANC2, TCF12, TCF3, TCF4, TCHP, TCOF1, TCTN1, TDP1, TDRKH, TEAD4, TECPR2, TEDC1, TEF, TEFM, TEN1, TENM2, TENT2, TENT5A, TEPSIN, TESC, TESK1, TESK2, TEX10, TEX2, TFAP4,
TFCP2, TFEB, TFIP11, TFPT, TFRC, TG, TGFA, TGFB1I1, TGFB2, TGFBRAP1, TGIF1, TGOLN2, THAP1, THAP2, THAP4, THAP5, THAP6, THBS3, THBS4, THG1L, THOC7, THOP1, THSD7B, THTPA, THUMPD1,
THYN1, TIAL1, TIGAR, TIGD7, TIMM21, TIMM22, TIMM50, TIMM8A, TIMM9, TIMMDC1, TINAGL1, TIPIN, TJP1, TJP2, TK2, TKT, TLE4, TLE5, TLK2, TLN2, TM2D1, TM7SF3, TM9SF3, TM9SF4, TMBIM6,
TMC6, TMCC1, TMCC2, TMCO1, TMED1, TMED10, TMED8, TMEM101, TMEM108, TMEM11, TMEM115, TMEM126B, TMEM131, TMEM131L, TMEM138, TMEM141, TMEM143, TMEM147, TMEM14C, TMEM160, TMEM165, TMEM167B, TMEM17, TMEM170A, TMEM178A,
TMEM179B, TMEM183A, TMEM186, TMEM187, TMEM192, TMEM198, TMEM200C, TMEM204, TMEM208, TMEM222, TMEM223, TMEM229B, TMEM230, TMEM237, TMEM242, TMEM244, TMEM248, TMEM250, TMEM256, TMEM256-PLSCR3, TMEM258, TMEM263, TMEM40, TMEM41A, TMEM41B,
TMEM43, TMEM50B, TMEM59, TMEM62, TMEM63B, TMEM63C, TMEM67, TMEM70, TMEM71, TMEM79, TMEM87A, TMEM87B, TMEM94, TMEM9B, TMIE, TMPRSS3, TMTC3, TMUB1, TMX3, TMX4, TNC, TNFAIP2, TNK2, TNKS, TNNC1,
TNNI3K, TNNT2, TNPO2, TNRC18, TNRC6A, TNS1, TNS2, TNS3, TOB1, TOGARAM1, TOM1, TOM1L2, TOMM22, TOMM40, TOMM5, TOMM6, TOMM7, TOMM70, TOP1MT, TOP2B, TOP3A, TOP3B, TOR1AIP1, TOR2A, TP53,
TP53BP1, TP53INP1, TP53TG5, TPD52L2, TPGS1, TPM4, TPMT, TPP1, TPP2, TPR, TPRG1L, TPRKB, TRABD, TRAF1, TRAIP, TRAK2, TRAP1, TRAPPC12, TRAPPC13, TRAPPC2, TRAPPC2B, TRAPPC3, TRAPPC9, TRIB1, TRIB3,
TRIM16, TRIM21, TRIM23, TRIM26, TRIM28, TRIM34, TRIM36, TRIM37, TRIM39, TRIM4, TRIM5, TRIM54, TRIM55, TRIM63, TRIM9, TRIOBP, TRIP10, TRIP11, TRIP12, TRIP13, TRIP4, TRIP6, TRMO, TRMT13, TRMT1L,
TRNAU1AP, TRPM4, TRPS1, TRRAP, TRUB1, TSC1, TSC2, TSC22D1, TSEN34, TSEN54, TSG101, TSHZ1, TSLIG1, TSLIG3C, TSN, TSNARE1, TSNAXIP1, TSPAN1, TSPAN18, TSPAN2, TSPAN31, TSPAN4, TSPAN9, TSPYL4, TSSC4,
TSTD2, TTBK1, TTC1, TTC13, TTC19, TTC23, TTC27, TTC33, TTC39A, TTC7A, TTC7B, TTC8, TTF2, TTI1, TTI2, TTLL1, TTLL11, TTLL12, TTLL13, TTLL3, TUBA1C, TUBA3D, TUBB2A, TUBE1, TUBGCP3,
TUBGCP4, TUBGCP6, TULP2, TUT1, TUT4, TUT7, TVP23C, TXLNG, TXN, TXN2, TXNDC17, TXNDC9, TXNL1, TXNL4B, TXNRD1, TYK2, TYW3, TYW5, U2AF2, U2SURP, UACA, UBA3, UBA52, UBAC2, UBALD1,
UBALD2, UBAP1, UBAP2, UBAP2L, UBB, UBC, UBE2B, UBE2D3, UBE2E3, UBE2F, UBE2F-SCLY, UBE2I, UBE2L6, UBE2N, UBE2O, UBE2Q1, UBE2R2, UBE3B, UBE3C, UBE4B, UBFD1, UBN2, UBP1, UBQLN4, UBR2,
UBR7, UBXN4, UBXN6, UCHL5, UCK2, UCKL1, UFC1, UFD1, UFL1, UFSP2, UGP2, ULBP1, ULK3, ULK4, UNC13A, UNC45B, UNC50, UNC5B, UNC5C, UNC79, UNK, UPK1B, UQCC2, UQCC3, UQCC4,
UQCC6, UQCR10, UQCR11, UQCRH, URB2, UROD, USE1, USF2, USO1, USP1, USP10, USP11, USP15, USP2, USP21, USP22, USP24, USP28, USP3, USP30, USP35, USP36, USP39, USP40, USP41P,
USP43, USP45, USP48, USP49, USP5, USP53, USP7, USP9X, USPL1, UTP11, UTP14A, UTP15, UTP18, UTP3, UTP4, UTP6, UTRN, UTY, UVSSA, VAC14, VAMP2, VAMP4, VAMP8, VAPA, VARS1,
VARS2, VCPIP1, VCPKMT, VEGFA, VEZF1, VEZT, VGLL4, VIPAS39, VIPR2, VMAC, VMP1, VOPP1, VPS26B, VPS26C, VPS29, VPS37C, VPS41, VPS50, VPS51, VPS53, VPS54, VPS72, VRK3, VRTN, VSNL1,
VTA1, VTI1B, VWA3B, VWA5A, WAPL, WASHC3, WASHC5, WBP1, WBP2, WBP4, WDFY1, WDFY3, WDPCP, WDR1, WDR11, WDR12, WDR13, WDR33, WDR37, WDR4, WDR45B, WDR46, WDR48, WDR54, WDR55,
WDR5B, WDR6, WDR7, WDR73, WDR75, WDR83, WDR83OS, WDR86, WDR89, WDSUB1, WEE1, WFDC2, WFDC3, WHAMM, WHR1, WIZ, WLS, WNK1, WNK2, WNT10A, WNT3, WNT5A, WNT5B, WNT9B, WRAP53,
WRNIP1, WSB1, WT1, WTAP, WWOX, WWP1, WWP2, XAB2, XKR6, XKR9, XPOT, XRCC3, XRRA1, XTBD1, YAE1, YAP1, YARS1, YBEY, YDJC, YEATS2, YIPF3, YIPF4, YIPF6, YJU2B, YOD1,
YPEL5, YWHAE, YWHAZ, YY1, YY1AP1, ZBED4, ZBED8, ZBTB14, ZBTB20, ZBTB35, ZBTB45, ZBTB46, ZBTB49, ZBTB5, ZC3H10, ZC3H11A, ZC3H4, ZC3H6, ZC3H7B, ZCCHC10, ZCCHC17, ZCCHC2, ZCCHC4, ZCCHC8, ZCWPW1,
ZCWPW2, ZDHHC17, ZDHHC2, ZDHHC7, ZEB2, ZFAND1, ZFAND5, ZFAND6, ZFAT, ZFC3H1, ZFHX2, ZFP2, ZFP28, ZFP30, ZFP36, ZFP36L1, ZFP36L2, ZFP64, ZFP90, ZFP91, ZFP91-CNTF, ZFPL1, ZFPM2, ZFTA, ZFTRAF1,
ZFX, ZFY, ZFYVE1, ZFYVE16, ZFYVE19, ZFYVE28, ZGRF1, ZHX1, ZHX1-C8orf76, ZHX2, ZHX3, ZKSCAN1, ZKSCAN2, ZKSCAN3, ZKSCAN5, ZMAT1, ZMAT5, ZMYM3, ZMYM5, ZMYM6, ZMYND11, ZMYND8, ZNF10, ZNF112, ZNF133,
ZNF134, ZNF138, ZNF140, ZNF142, ZNF143, ZNF148, ZNF155, ZNF165, ZNF17, ZNF174, ZNF175, ZNF180, ZNF181, ZNF184, ZNF189, ZNF200, ZNF207, ZNF219, ZNF221, ZNF223, ZNF224, ZNF225, ZNF226, ZNF227, ZNF229,
ZNF230, ZNF234, ZNF236, ZNF250, ZNF254, ZNF263, ZNF267, ZNF274, ZNF284, ZNF286A, ZNF292, ZNF322, ZNF324, ZNF324B, ZNF329, ZNF331, ZNF335, ZNF337, ZNF343, ZNF345, ZNF354A, ZNF354B, ZNF384, ZNF385B, ZNF391,
ZNF394, ZNF407, ZNF408, ZNF410, ZNF416, ZNF417, ZNF418, ZNF420, ZNF431, ZNF432, ZNF436, ZNF44, ZNF444, ZNF45, ZNF461, ZNF470, ZNF473, ZNF48, ZNF484, ZNF486, ZNF490, ZNF500, ZNF518A, ZNF524, ZNF526,
ZNF527, ZNF530, ZNF540, ZNF551, ZNF563, ZNF564, ZNF566, ZNF568, ZNF570, ZNF571, ZNF574, ZNF576, ZNF580, ZNF581, ZNF584, ZNF586, ZNF587B, ZNF608, ZNF610, ZNF613, ZNF616, ZNF622, ZNF628, ZNF644, ZNF649,
ZNF66, ZNF670, ZNF670-ZNF695, ZNF675, ZNF687, ZNF689, ZNF69, ZNF692, ZNF699, ZNF7, ZNF70, ZNF701, ZNF709, ZNF711, ZNF714, ZNF721, ZNF747, ZNF75A, ZNF76, ZNF763, ZNF764, ZNF765, ZNF768, ZNF77, ZNF774,
ZNF776, ZNF782, ZNF790, ZNF793, ZNF799, ZNF804B, ZNF805, ZNF823, ZNF827, ZNF829, ZNF85, ZNF850, ZNF875, ZNF891, ZNF91, ZNF92, ZNFX1, ZNHIT2, ZNRF3, ZRANB3, ZSCAN18, ZSCAN21, ZSCAN22, ZSCAN25, ZSCAN26,
ZSCAN30, ZSCAN32, ZSCAN9, ZSWIM3, ZSWIM4, ZSWIM7, ZSWIM9, ZWINT
